Organism: Saccharomyces cerevisiae S288C
Source: Gene Ontology annotations
Aspect: biological process
Evidence codes: IGI genetic interaction; IMP mutant phenotype

Genes annotated directly (2):
- FUN26 (nucleoside transmembrane transporter FUN26): involved in, IMP PMID:21349851
- NRT1: involved in, IGI with FUN26 PMID:18258590; IGI with BNA1 PMID:18258590; IMP PMID:18258590

GO term: nicotinamide riboside transport
The directed movement of a nicotinamide riboside, which is a pyridine-3-carboxamide covalently bonded to a ribose sugar, into, out of or within a cell, or between cells, by means of some agent such as a transporter or pore.
Identifier: GO:0034258
Parent terms: is a nucleoside transport
